miR-544-5p
Mus musculus, TargetScan Mouse

Method: predicted from conserved seed matches in 3' UTRs; 8mer sites are usually the strongest, then 7mer-m8 and 7mer-A1

Predicted targets whose best site is 7mer-1a (49):
Amigo1 Ank2 Ankrd12 Arih1 Atg16l2 Atrn Bcorl1 Camk2b Cdc73 Cdkl3 Cep170 Cldn18 Cmtm3 Csnk2a2 Drc5 Eif4e3 Fer Gata6 Grin2b Hoxc10 Krtcap2 Onecut2 Oscp1 Pcgf3 Pcsk9
Pdzd7 Pgap2 Phf21b Pitpnc1 Plet1 Pnpla8 Ppm1a Psme3ip1 Rap1b Rars2 Rem1 Rps19 Rtkn2 Slc49a4 Slmap Smad2 Smim33 Smndc1 Stx12 Tent4a Trpm7 Vtcn1 Xpot Ypel5

Predicted targets whose best site is 7mer-m8 (86):
- Gatad2b (GATA zinc finger domain containing 2B)
- Pak5 (p21 (RAC1) activated kinase 5)
- Akirin1 (akirin 1)
- Osbpl6 (oxysterol binding protein-like 6)
- Tspan1 (tetraspanin 1)
- Inhba (inhibin beta-A)
- Tbc1d2b (TBC1 domain family, member 2B)
- Xpo7 (exportin 7)
- Xiap (X-linked inhibitor of apoptosis)
- Hemk2 (HemK methyltransferase 2, ETF1 glutamine and histone H4 lysine)
- Slc6a11 (solute carrier family 6 (neurotransmitter transporter, GABA), member 11)
- Evx1 (even-skipped homeobox 1)
- Myzap (myocardial zonula adherens protein)
- Lsm12 (LSM12 homolog)
- Dyrk3 (dual-specificity tyrosine phosphorylation regulated kinase 3)
- Tenm4 (teneurin transmembrane protein 4)
- Plagl2 (pleiomorphic adenoma gene-like 2)
- Slc35a4 (solute carrier family 35, member A4)
- Yipf4 (Yip1 domain family, member 4)
- Atp1b4 (ATPase Na+/K+ transporting, beta 4 polypeptide)
- Sfpq (splicing factor proline/glutamine rich (polypyrimidine tract binding protein associated))
- Barhl2 (BarH like homeobox 2)
- Prpf4b (pre-mRNA processing factor 4B)
- Eif4h (eukaryotic translation initiation factor 4H)
- Arid1a (AT-rich interaction domain 1A)
- Ntrk2 (neurotrophic tyrosine kinase, receptor, type 2)
- Tcf4 (transcription factor 4)
- Slc30a1 (solute carrier family 30 (zinc transporter), member 1)
- Aftph (aftiphilin)
- Atxn7 (ataxin 7)
- Cpsf6 (cleavage and polyadenylation specific factor 6)
- Eif4a2 (eukaryotic translation initiation factor 4A2)
- Klf7 (Kruppel-like transcription factor 7 (ubiquitous))
- Ctsb (cathepsin B)
- Macir (macrophage immunometabolism regulator)
- Gpt2 (glutamic pyruvate transaminase (alanine aminotransferase) 2)
- Tbr1 (T-box brain transcription factor 1)
- Rbmx (RNA binding motif protein, X chromosome)
- Sbk1 (SH3-binding kinase 1)
- Atxn10 (ataxin 10)
- Nudt2 (nudix hydrolase 2)
- Ar (androgen receptor)
- Arhgef12 (Rho guanine nucleotide exchange factor 12)
- Rgp1 (RAB6A GEF compex partner 1)
- Jam3 (junction adhesion molecule 3)
- Hhip (Hedgehog-interacting protein)
- Rsrc2 (arginine/serine-rich coiled-coil 2)
- Sh3rf1 (SH3 domain containing ring finger 1)
- Ankrd40 (ankyrin repeat domain 40)
- Slitrk3 (SLIT and NTRK-like family, member 3)
- Rspo3 (R-spondin 3)
- Srsf1 (serine and arginine-rich splicing factor 1)
- Mcm9 (minichromosome maintenance 9 homologous recombination repair factor)
- Ube2g1 (ubiquitin-conjugating enzyme E2G 1)
- Gabbr2 (gamma-aminobutyric acid type B receptor subunit 2)
- Fmnl2 (formin-like 2)
- Pou2f1 (POU domain, class 2, transcription factor 1)
- Pfn1 (profilin 1)
- A1cf (APOBEC1 complementation factor)
- Trmt13 (tRNA methyltransferase 13)
- Tmem65 (transmembrane protein 65)
- Tmem126a (transmembrane protein 126A)
- Ylpm1 (YLP motif containing 1)
- Gfra1 (glial cell line derived neurotrophic factor family receptor alpha 1)
- Erlin1 (ER lipid raft associated 1)
- Magt1 (magnesium transporter 1)
- Polr2m (polymerase (RNA) II (DNA directed) polypeptide M)
- Arhgap1 (Rho GTPase activating protein 1)
- Ctnna3 (catenin alpha 3)
- Snx11 (sorting nexin 11)
- Nedd1 (neural precursor cell expressed, developmentally down-regulated gene 1)
- Panx2 (pannexin 2)
- Slc23a1 (solute carrier family 23 (nucleobase transporters), member 1)
- Sav1 (salvador family WW domain containing 1)
- Zfp281 (zinc finger protein 281)
- Kcna4 (potassium voltage-gated channel, shaker-related subfamily, member 4)
- Scube2 (signal peptide, CUB domain, EGF-like 2)
- Olig3 (oligodendrocyte transcription factor 3)
- Akap17b (A kinase anchor protein 17B)
- Tbx3 (T-box 3)
- Gid4 (GID complex subunit 4, VID24 homolog)
- Rras2 (RAS oncogene related 2)
- Tbc1d12 (TBC1D12: TBC1 domain family, member 12)
- Pikfyve (phosphoinositide kinase, FYVE type zinc finger containing)
- Zfp462 (zinc finger protein 462)
- Kbtbd2 (kelch repeat and BTB (POZ) domain containing 2)

Predicted targets whose best site is 8mer (118):
- A230065N10Rik (RIKEN cDNA A230065N10 gene)
- Adra2b (adrenergic receptor, alpha 2b)
- Alx1 (ALX homeobox 1)
- Arid4a (AT-rich interaction domain 4A)
- Atxn2 (ataxin 2)
- B4galt4 (UDP-Gal:betaGlcNAc beta 1,4-galactosyltransferase, polypeptide 4)
- Bicd2 (BICD cargo adaptor 2)
- Bloc1s2 (biogenesis of lysosomal organelles complex-1, subunit 2)
- Brwd3 (bromodomain and WD repeat domain containing 3)
- Cav2 (caveolin 2)
- Ccdc71l (coiled-coil domain containing 71 like)
- Ccdc88a (coiled coil domain containing 88A)
- Ccr5 (C-C motif chemokine receptor 5)
- Ccrl2 (C-C motif chemokine receptor-like 2)
- Cdc27 (cell division cycle 27)
- Cenpm (centromere protein M)
- Cpeb4 (cytoplasmic polyadenylation element binding protein 4)
- Cux1 (cut-like homeobox 1)
- Cyyr1 (cysteine and tyrosine-rich protein 1)
- Dio2 (deiodinase, iodothyronine, type II)
- Dmwd (dystrophia myotonica-containing WD repeat motif)
- E2f5 (E2F transcription factor 5)
- Eef1akmt2 (EEF1A lysine methyltransferase 2)
- Ep300 (E1A binding protein p300)
- Ermp1 (endoplasmic reticulum metallopeptidase 1)
- Fgfr2 (fibroblast growth factor receptor 2)
- Fkbp14 (FK506 binding protein 14)
- Flt1 (FMS-like tyrosine kinase 1)
- Fnta (farnesyltransferase, CAAX box, alpha)
- Foxo1 (forkhead box O1)
- G2e3 (G2/M-phase specific E3 ubiquitin ligase)
- G3bp2 (G3BP stress granule assembly factor 2)
- Gdap2 (ganglioside-induced differentiation-associated-protein 2)
- Gm10033 (predicted gene 10033)
- Gspt1 (G1 to S phase transition 1)
- Gucd1 (guanylyl cyclase domain containing 1)
- Hacd2 (3-hydroxyacyl-CoA dehydratase 2)
- Hmgn5 (high-mobility group nucleosome binding domain 5)
- Htr1b (5-hydroxytryptamine (serotonin) receptor 1B)
- Igf2bp2 (insulin-like growth factor 2 mRNA binding protein 2)
- Il18rap (interleukin 18 receptor accessory protein)
- Il1rapl1 (interleukin 1 receptor accessory protein-like 1)
- Inka2 (inka box actin regulator 2)
- Insl6 (insulin-like 6)
- Itk (IL2 inducible T cell kinase)
- Kcnj13 (potassium inwardly-rectifying channel, subfamily J, member 13)
- Kif2a (kinesin family member 2A)
- Mafb (MAF bZIP transcription factor B)
- Mbtd1 (mbt domain containing 1)
- Mcl1 (myeloid cell leukemia sequence 1)
- Mga (MAX gene associated)
- Mkrn3 (makorin, ring finger protein, 3)
- Mmaa (methylmalonic aciduria (cobalamin deficiency) type A)
- Mrpl16 (mitochondrial ribosomal protein L16)
- Msl2 (MSL complex subunit 2)
- Ncbp3 (nuclear cap binding subunit 3)
- Nr4a2 (nuclear receptor subfamily 4, group A, member 2)
- Nsun4 (NOL1/NOP2/Sun domain family, member 4)
- Ophn1 (oligophrenin 1)
- Or13c7c (olfactory receptor family 13 subfamily C member 7C)
- Orc4 (origin recognition complex, subunit 4)
- Pank3 (pantothenate kinase 3)
- Peli1 (pellino 1)
- Pfn2 (profilin 2)
- Pitpnm3 (PITPNM family member 3)
- Plch1 (phospholipase C, eta 1)
- Plcl2 (phospholipase C-like 2)
- Pld1 (phospholipase D1)
- Plp1 (proteolipid protein (myelin) 1)
- Podxl (podocalyxin-like)
- Pou4f1 (POU domain, class 4, transcription factor 1)
- Ppm1l (protein phosphatase 1 (formerly 2C)-like)
- Ppp3r1 (protein phosphatase 3, regulatory subunit B, alpha isoform (calcineurin B, type I))
- Prss12 (serine protease 12 neurotrypsin (motopsin))
- Ptbp2 (polypyrimidine tract binding protein 2)
- Rab7 (RAB7, member RAS oncogene family)
- Rc3h2 (ring finger and CCCH-type zinc finger domains 2)
- Rimklb (ribosomal modification protein rimK-like family member B)
- Rock1 (Rho-associated coiled-coil containing protein kinase 1)
- Rock2 (Rho-associated coiled-coil containing protein kinase 2)
- Rpgrip1l (Rpgrip1-like)
- Rps6kb1 (ribosomal protein S6 kinase B1)
- Runx1t1 (RUNX1 translocation partner 1)
- Scai (suppressor of cancer cell invasion)
- Scn3b (sodium channel, voltage-gated, type III, beta)
- Sema3b (sema domain, immunoglobulin domain (Ig), short basic domain, secreted, (semaphorin) 3B)
- Septin9 (septin 9)
- Setdb1 (SET domain, bifurcated 1)
- Slc22a23 (solute carrier family 22, member 23)
- Slc23a2 (solute carrier family 23 (nucleobase transporters), member 2)
- Slc35b1 (solute carrier family 35, member B1)
- Slc39a10 (solute carrier family 39 (zinc transporter), member 10)
- Smim10l1 (small integral membrane protein 10 like 1)
- Sos2 (SOS Ras/Rho guanine nucleotide exchange factor 2)
- Sowahc (sosondowah ankyrin repeat domain family member C)
- St7l (suppression of tumorigenicity 7-like)
- Syncrip (synaptotagmin binding, cytoplasmic RNA interacting protein)
- Synpo2l (synaptopodin 2-like)
- Tbpl1 (TATA box binding protein-like 1)
- Tchh (trichohyalin)
- Tent5a (terminal nucleotidyltransferase 5A)
- Tet1 (tet methylcytosine dioxygenase 1)
- Themis (thymocyte selection associated)
- Tial1 (Tia1 cytotoxic granule-associated RNA binding protein-like 1)
- Tmed10 (transmembrane p24 trafficking protein 10)
- Tmem178b (transmembrane protein 178B)
- Tyw5 (tRNA-yW synthesizing protein 5)
- Ube2v2 (ubiquitin-conjugating enzyme E2 variant 2)
- Ubn2 (ubinuclein 2)
- Yipf7 (Yip1 domain family, member 7)
- Zbtb1 (zinc finger and BTB domain containing 1)
- Zdhhc15 (zinc finger, DHHC domain containing 15)
- Zfhx3 (zinc finger homeobox 3)
- Zfp276 (zinc finger protein (C2H2 type) 276)
- Zfp36l2 (zinc finger protein 36, C3H type-like 2)
- Zfp706 (zinc finger protein 706)
- Zfyve9 (zinc finger, FYVE domain containing 9)
- Zxdb (zinc finger, X-linked, duplicated B)
